# proximal convoluted tubule

Organism: Danio rerio
Source: FishEnrichr library Phenotype GeneRIF
Set type: genes linked to the term through PubMed papers that mention both

Genes (9):
sim1a, mecom, wt1a, wwtr1, notch1a, mnx2b, wnt8a, osr1, irx1b
